# positive regulation of aggrephagy

Organism: Bos taurus
Source: Gene Ontology annotations
Aspect: biological process
Evidence codes: IEA electronic annotation; ISS sequence or structural similarity

Any process that activates or increases the frequency, rate or extent of aggrephagy.

Genes annotated directly (1):
- CSNK2A1 (casein kinase 2 alpha 1): involved in, ISS

Genes annotated directly: involved in, IEA (4):
- BAG3 (BAG cochaperone 3)
- HSPB8 (heat shock protein family B (small) member 8)
- HTT (huntingtin)
- KAT5 (lysine acetyltransferase 5)

Identifier: GO:1905337
Synonyms: up regulation of aggrephagy; up-regulation of aggrephagy; upregulation of aggrephagy
Parent terms: is a positive regulation of macroautophagy; is a regulation of aggrephagy
Regulates: positively regulates aggrephagy
